Transcription factor: BRD9 (bromodomain containing 9) (part 2 of 4)
Species: Homo sapiens
Database: TFLink, small- and large-scale evidence

Targets, continued:
EIF1B, EIF2A, EIF2AK1, EIF2AK2, EIF2AK3, EIF2AK4, EIF2B1, EIF2B2, EIF2B3, EIF2B4, EIF2B5, EIF2D, EIF2S1, EIF2S2, EIF2S3, EIF3A, EIF3B, EIF3D, EIF3E, EIF3F, EIF3G, EIF3H, EIF3I, EIF3J, EIF3K,
EIF3L, EIF3M, EIF4A1, EIF4A2, EIF4A3, EIF4B, EIF4E, EIF4E1B, EIF4E2, EIF4E3, EIF4EBP1, EIF4EBP2, EIF4EBP3, EIF4ENIF1, EIF4G1, EIF4G2, EIF4G3, EIF4H, EIF5, EIF5A, EIF5A2, EIF5B, EIF6, EIPR1, ELAC1,
ELAC2, ELAPOR1, ELAPOR2, ELAVL1, ELAVL3, ELAVL4, ELF1, ELF2, ELF3, ELF4, ELFN2, ELK1, ELK3, ELK4, ELL, ELL2, ELL3, ELMO1, ELMO2, ELMO3, ELMOD1, ELMOD2, ELMOD3, ELN, ELOA,
ELOB, ELOC, ELOF1, ELOVL1, ELOVL2, ELOVL3, ELOVL4, ELOVL5, ELOVL6, ELOVL7, ELP1, ELP2, ELP3, ELP4, ELP5, ELP6, EMB, EMC1, EMC10, EMC2, EMC3, EMC4, EMC6, EMC7, EMC8,
EMC9, EMD, EME1, EME2, EMG1, EMID1, EMILIN1, EMILIN2, EML1, EML2, EML3, EML4, EML5, EML6, EMP1, EMP2, EMP3, EMSY, EMX1, EMX2, EN1, EN2, ENAH, ENC1, ENDOD1,
ENDOG, ENDOV, ENGASE, ENHO, ENKD1, ENKUR, ENO1, ENO2, ENO3, ENOPH1, ENOSF1, ENOX1, ENOX2, ENPP1, ENPP2, ENPP3, ENPP4, ENSA, ENTPD2, ENTPD4, ENTPD5, ENTPD6, ENTPD7, ENTPD8, ENTR1,
ENTREP2, ENTREP3, ENY2, EOGT, EOLA1, EOLA2, EOMES, EP300, EP400, EP400P1, EPAS1, EPB41, EPB41L1, EPB41L2, EPB41L3, EPB41L4B, EPB41L5, EPC1, EPC2, EPCAM, EPDR1, EPG5, EPHA1, EPHA10, EPHA2,
EPHA3, EPHA4, EPHA5, EPHA6, EPHA7, EPHB1, EPHB2, EPHB3, EPHB4, EPHB6, EPHX1, EPHX2, EPHX4, EPM2A, EPM2AIP1, EPN1, EPN2, EPOR, EPPIN, EPPK1, EPRS1, EPS15, EPS15L1, EPS8, EPS8L1,
EPS8L2, ERAL1, ERAP1, ERBB2, ERBB3, ERBB4, ERBIN, ERC1, ERC2, ERCC1, ERCC2, ERCC3, ERCC4, ERCC5, ERCC6, ERCC6L, ERCC6L2, ERCC8, ERF, ERFE, ERG, ERG28, ERGIC1, ERGIC2, ERGIC3,
ERH, ERI1, ERI2, ERI3, ERICH1, ERICH3, ERICH6, ERLEC1, ERLIN1, ERLIN2, ERMAP, ERMARD, ERMN, ERMP1, ERN1, ERO1A, ERO1B, ERP29, ERP44, ERRFI1, ERV3-1, ERVK3-1, ERVMER34-1, ESAM, ESCO1,
ESCO2, ESD, ESF1, ESPL1, ESPN, ESPNL, ESR1, ESR2, ESRP1, ESRP2, ESRRA, ESS2, ESYT1, ESYT2, ESYT3, ETAA1, ETF1, ETFA, ETFB, ETFBKMT, ETFDH, ETFRF1, ETHE1, ETNK1, ETNK2,
ETNPPL, ETS1, ETS2, ETV1, ETV2, ETV3, ETV4, ETV5, ETV6, EVA1B, EVA1C, EVC, EVC2, EVI2A, EVI2B, EVI5, EVI5L, EVL, EVPLL, EWSR1, EXD1, EXD2, EXD3, EXO1, EXO5,
EXOC1, EXOC2, EXOC3, EXOC3L1, EXOC4, EXOC5, EXOC6, EXOC6B, EXOC7, EXOC8, EXOG, EXOSC1, EXOSC10, EXOSC2, EXOSC3, EXOSC4, EXOSC5, EXOSC6, EXOSC7, EXOSC8, EXOSC9, EXPH5, EXT1, EXT2, EXTL1,
EXTL2, EXTL3, EYA1, EYA3, EYA4, EYS, EZH1, EZH2, EZR, F12, F2R, F2RL2, F3, F5, F7, F8, FA2H, FAABTP, FAAH, FAAP100, FAAP20, FAAP24, FABP5, FABP6, FADD,
FADS1, FADS2, FADS3, FAF1, FAF2, FAH, FAHD1, FAHD2A, FAIM, FAM107B, FAM110A, FAM110B, FAM110C, FAM111A, FAM111B, FAM114A1, FAM114A2, FAM117A, FAM117B, FAM120A, FAM120AOS, FAM120B, FAM120C, FAM124A, FAM124B,
FAM131A, FAM131B, FAM131C, FAM133A, FAM133B, FAM135A, FAM135B, FAM13A, FAM13B, FAM149A, FAM149B1, FAM151B, FAM156A, FAM161A, FAM161B, FAM162A, FAM162B, FAM163A, FAM163B, FAM167A, FAM168A, FAM168B, FAM169A, FAM171A1, FAM171A2,
FAM171B, FAM174A, FAM174B, FAM174C, FAM177A1, FAM177B, FAM178B, FAM182B, FAM184A, FAM185A, FAM187A, FAM193A, FAM193B, FAM199X, FAM204A, FAM20A, FAM20B, FAM20C, FAM216A, FAM217B, FAM218A, FAM219A, FAM219B, FAM220A, FAM221A,
FAM221B, FAM222A, FAM222B, FAM227A, FAM227B, FAM228B, FAM229A, FAM229B, FAM234A, FAM234B, FAM237A, FAM241A, FAM241B, FAM24B, FAM32A, FAM3A, FAM3C, FAM43A, FAM43B, FAM47E, FAM50A, FAM50B, FAM53A, FAM53B, FAM53C,
FAM76A, FAM76B, FAM78A, FAM78B, FAM81A, FAM81B, FAM86B1, FAM86B2, FAM86C1P, FAM89A, FAM89B, FAM8A1, FAM91A1, FAN1, FANCA, FANCB, FANCC, FANCD2, FANCE, FANCG, FANCI, FANCL, FANCM, FANK1, FAP,
FAR1, FAR2, FARP1, FARP2, FARS2, FARSA, FARSB, FAS, FASN, FASTK, FASTKD1, FASTKD2, FASTKD3, FASTKD4, FASTKD5, FAT1, FAT3, FAT4, FAU, FAXC, FAXDC2, FBF1, FBH1, FBL, FBLIM1,
FBLL1, FBLN1, FBLN2, FBLN5, FBLN7, FBN1, FBN2, FBN3, FBP1, FBRS, FBRSL1, FBXL12, FBXL13, FBXL14, FBXL15, FBXL16, FBXL17, FBXL18, FBXL19, FBXL2, FBXL20, FBXL3, FBXL4, FBXL5, FBXL6,
FBXL7, FBXL8, FBXL9P, FBXO10, FBXO11, FBXO15, FBXO16, FBXO17, FBXO2, FBXO21, FBXO22, FBXO24, FBXO25, FBXO27, FBXO28, FBXO3, FBXO30, FBXO31, FBXO32, FBXO33, FBXO34, FBXO36, FBXO38, FBXO4, FBXO41,
FBXO42, FBXO43, FBXO44, FBXO45, FBXO46, FBXO48, FBXO5, FBXO6, FBXO7, FBXO8, FBXO9, FBXW11, FBXW2, FBXW4, FBXW5, FBXW7, FBXW8, FBXW9, FCAMR, FCF1, FCGR1BP, FCGR2A, FCGRT, FCHO1, FCHO2,
FCHSD1, FCHSD2, FCMR, FCRL4, FCRLA, FCRLB, FCSK, FDFT1, FDPS, FDX1, FDX2, FDXACB1, FDXR, FECH, FEM1A, FEM1B, FEM1C, FEN1, FER, FERMT2, FERMT3, FERRY3, FES, FEZ1, FEZ2,
FFAR2, FFAR3, FGD2, FGD3, FGD4, FGD6, FGF1, FGF11, FGF13, FGF18, FGF19, FGF2, FGF22, FGF4, FGF7, FGF8, FGF9, FGFBP2, FGFBP3, FGFR1, FGFR1OP2, FGFR2, FGFR3, FGFR4, FGFRL1,
FGGY, FGL2, FGR, FH, FHAD1, FHIP1A, FHIP1B, FHIP2A, FHIP2B, FHIT, FHL1, FHL2, FHL3, FHOD1, FHOD3, FIBCD1, FIBP, FICD, FIG4, FIGLA, FIGN, FIGNL1, FILIP1L, FIP1L1, FIRRM,
FIS1, FITM2, FIZ1, FJX1, FKBP10, FKBP14, FKBP15, FKBP1A, FKBP1B, FKBP2, FKBP3, FKBP4, FKBP5, FKBP7, FKBP8, FKBP9, FKBPL, FKRP, FKSG49, FKSG51, FKSG62, FKTN, FLAD1, FLCN, FLI1,
FLII, FLNA, FLNB, FLNC, FLOT1, FLOT2, FLRT2, FLRT3, FLT1, FLT3, FLT3LG, FLT4, FLVCR1, FLVCR2, FLYWCH1, FLYWCH2, FMC1, FMN1, FMNL1, FMNL2, FMNL3, FMO4, FMO5, FMOD, FMR1,
FN1, FN3K, FN3KRP, FNBP1, FNBP1L, FNBP4, FNDC1, FNDC11, FNDC3A, FNDC3B, FNDC4, FNDC5, FNIP1, FNIP2, FNTA, FNTB, FOCAD, FOLH1, FOS, FOSB, FOSL1, FOSL2, FOXA1, FOXA3, FOXC1,
FOXC2, FOXD1, FOXD3, FOXF1, FOXF2, FOXG1, FOXH1, FOXI3, FOXJ1, FOXJ2, FOXJ3, FOXK1, FOXK2, FOXL1, FOXL2NB, FOXM1, FOXN2, FOXN3, FOXN4, FOXO1, FOXO3, FOXO4, FOXO6, FOXP1, FOXP2,
FOXP4, FOXRED1, FOXRED2, FPGS, FPGT, FPR1, FPR2, FRA10AC1, FRAT1, FRAT2, FRG1, FRMD3, FRMD4A, FRMD4B, FRMD5, FRMD6, FRMD8, FRMPD1, FRMPD4, FRRS1, FRS2, FRS3, FRY, FRYL, FRZB,
FSAF1, FSBP, FSCN1, FSCN2, FSCN3, FSD1, FSD1L, FSD2, FSIP1, FSIP2, FST, FSTL1, FSTL3, FSTL4, FSTL5, FTCD, FTCDNL1, FTH1, FTL, FTO, FTSJ1, FTSJ3, FUBP1, FUBP3, FUCA1,
FUCA2, FUNDC1, FUNDC2, FUOM, FURIN, FUS, FUT4, FUT8, FUZ, FXN, FXR1, FXR2, FXYD2, FXYD5, FXYD6, FXYD7, FYB1, FYCO1, FYN, FYRD1, FYTTD1, FZD1, FZD10, FZD2, FZD3,
FZD4, FZD5, FZD7, FZD8, FZD9, FZR1, G0S2, G2E3, G3BP1, G3BP2, G6PC3, G6PD, GAA, GAB1, GAB2, GAB3, GABARAP, GABARAPL1, GABARAPL2, GABBR1, GABBR2, GABPA, GABPB1, GABPB2, GABRA1,
GABRA5, GABRD, GABRE, GAD1, GADD45A, GADD45B, GADD45G, GADD45GIP1, GADL1, GAK, GAL, GAL3ST1, GAL3ST3, GAL3ST4, GALC, GALE, GALK1, GALK2, GALM, GALNS, GALNT1, GALNT10, GALNT11, GALNT12, GALNT13,
GALNT14, GALNT15, GALNT16, GALNT17, GALNT18, GALNT2, GALNT3, GALNT4, GALNT6, GALNT7, GALNT9, GALT, GAMT, GAN, GANAB, GANC, GAPDH, GAPDHS, GAPT, GAPVD1, GAR1, GAREM1, GAREM2, GARIN1B, GARIN5A,
GARNL3, GARRE1, GARS1, GART, GAS1, GAS2, GAS2L1, GAS2L3, GAS6, GAS7, GASK1A, GASK1B, GATA2, GATA3, GATA4, GATA5, GATA6, GATAD1, GATAD2A, GATAD2B, GATB, GATC, GATD1, GATD3B, GATM,
GBA1, GBA2, GBE1, GBF1, GBGT1, GBP7, GBX1, GBX2, GCA, GCAT, GCC1, GCC2, GCDH, GCFC2, GCGR, GCH1, GCHFR, GCLC, GCLM, GCN1, GCNT1, GCNT2, GCSAM, GCSH, GDA,
GDAP1, GDAP2, GDE1, GDF1, GDF11, GDF15, GDF5, GDF6, GDF9, GDI1, GDI2, GDNF, GDPD1, GDPD5, GDPGP1, GEM, GEMIN2, GEMIN4, GEMIN5, GEMIN6, GEMIN7, GEMIN8, GEN1, GET1, GET3,
GET4, GFAP, GFER, GFI1, GFI1B, GFM1, GFM2, GFOD1, GFOD2, GFPT1, GFPT2, GFRA1, GFRA2, GFRA3, GFUS, GFY, GGA1, GGA2, GGA3, GGACT, GGCT, GGCX, GGH, GGN, GGNBP2,
GGPS1, GGT1, GGT5, GGT7, GH1, GH2, GHDC, GHITM, GHR, GHRHR, GHRL, GID4, GID8, GIGYF2, GIMAP2, GIMAP5, GIMAP6, GIN1, GINM1, GINS1, GINS2, GINS3, GINS4, GIPC1, GIPC2,
GIPC3, GIPR, GIT1, GIT2, GJA1, GJB2, GJB3, GJC1, GJC3, GK, GK5, GKAP1, GLA, GLB1, GLB1L, GLB1L3, GLCCI1, GLCE, GLDC, GLDN, GLE1, GLG1, GLI1, GLI2, GLI3,
GLI4, GLIPR1, GLIPR1L1, GLIPR1L2, GLIPR2, GLIS1, GLIS2, GLIS3, GLMN, GLO1, GLOD4, GLRA1, GLRB, GLRX, GLRX2, GLRX3, GLRX5, GLS, GLT8D1, GLT8D2, GLTP, GLUD1, GLUD2, GLUL, GLYCTK,
GLYR1, GM2A, GMCL1, GMDS, GMEB1, GMEB2, GMFB, GMFG, GMIP, GMNC, GMNN, GMPPA, GMPPB, GMPR, GMPS, GNA11, GNA12, GNA13, GNA15, GNAI1, GNAI2, GNAI3, GNAL, GNAO1, GNAQ,
GNAS, GNAT1, GNAT2, GNAZ, GNB1, GNB1L, GNB2, GNB4, GNB5, GNE, GNG12, GNG2, GNG3, GNG4, GNG5, GNG7, GNGT2, GNL1, GNL2, GNL3, GNL3L, GNPAT, GNPDA1, GNPDA2, GNPNAT1,
GNPTAB, GNPTG, GNS, GOLGA1, GOLGA2, GOLGA3, GOLGA4, GOLGA5, GOLGA6A, GOLGA7, GOLGA7B, GOLGA8A, GOLGA8B, GOLGA8M, GOLGA8N, GOLGB1, GOLIM4, GOLM1, GOLM2, GOLPH3, GOLPH3L, GOLT1B, GON4L, GON7, GOPC,
GORAB, GORASP1, GORASP2, GOSR1, GOSR2, GOT1, GOT2, GP1BB, GP9, GPAA1, GPALPP1, GPAM, GPANK1, GPAT3, GPAT4, GPATCH11, GPATCH2, GPATCH2L, GPATCH3, GPATCH4, GPATCH8, GPBP1, GPBP1L1, GPC1, GPC2,
GPC3, GPC4, GPC5, GPC6, GPCPD1, GPD1L, GPD2, GPER1, GPHN, GPHRA, GPHRB, GPI, GPKOW, GPLD1, GPM6B, GPN1, GPN2, GPN3, GPNMB, GPR107, GPR108, GPR132, GPR137, GPR137B, GPR137C,
GPR141, GPR143, GPR146, GPR153, GPR155, GPR156, GPR157, GPR158, GPR160, GPR161, GPR162, GPR17, GPR176, GPR18, GPR180, GPR19, GPR21, GPR27, GPR3, GPR35, GPR37, GPR37L1, GPR39, GPR6, GPR63,
GPR65, GPR85, GPRASP1, GPRASP2, GPRASP3, GPRC5A, GPRC5B, GPRC5C, GPRIN1, GPS1, GPS2, GPSM1, GPSM2, GPSM3, GPT2, GPX1, GPX4, GPX8, GRAMD1A, GRAMD1B, GRAMD1C, GRAMD2B, GRAMD4, GRAP2, GRB10,
GRB2, GREB1, GREB1L, GREM1, GREM2, GRHL2, GRHPR, GRIA2, GRID1, GRIFIN, GRIK3, GRIK4, GRIN1, GRIN2A, GRIN2B, GRIN2C, GRIN3B, GRINA, GRIPAP1, GRK2, GRK3, GRK4, GRK5, GRK6, GRM1,
GRM2, GRM8, GRN, GRPEL1, GRPEL2, GRPR, GRSF1, GRTP1, GRWD1, GSAP, GSC, GSDMA, GSDMB, GSDMD, GSDME, GSE1, GSG1, GSK3A, GSK3B, GSKIP, GSN, GSPT1, GSPT2, GSR, GSS,
GSTA3, GSTA4, GSTCD, GSTK1, GSTM1, GSTM2, GSTM3, GSTM4, GSTO1, GSTO2, GSTP1, GSTZ1, GSX1, GSX2, GTF2A1, GTF2A2, GTF2B, GTF2E1, GTF2E2, GTF2F1, GTF2F2, GTF2H1, GTF2H2C, GTF2H3, GTF2H4,
GTF2H5, GTF2I, GTF2IRD1, GTF2IRD2B, GTF3A, GTF3C1, GTF3C2, GTF3C3, GTF3C4, GTF3C5, GTF3C6, GTPBP1, GTPBP10, GTPBP2, GTPBP3, GTPBP4, GTPBP6, GTPBP8, GTSE1, GTSF1, GUCA1B, GUCD1, GUCY1A1, GUCY1A2, GUCY1B1,
GUCY2D, GUCY2F, GUF1, GUK1, GULP1, GUSB, GVQW3, GXYLT1, GXYLT2, GYG1, GYPC, GYS1, GZF1, H1-0, H1-1, H1-10, H1-3, H1-4, H1-5, H2AC11, H2AC12, H2AC14, H2AC18, H2AC20, H2AC21,
H2AC25, H2AC4, H2AC6, H2AC7, H2AJ, H2AX, H2AZ1, H2AZ2, H2BC11, H2BC12, H2BC13, H2BC14, H2BC15, H2BC17, H2BC18, H2BC21, H2BC26, H2BC3, H2BC4, H2BC5, H2BC9, H3-3A, H3C1, H3C15, H4C1,
H6PD, HAAO, HABP4, HACD1, HACD2, HACD3, HACE1, HACL1, HACL2, HADH, HADHA, HADHB, HAGH, HAGHL, HAL, HAND1, HAND2, HAP1, HAPLN1, HAPSTR1, HARBI1, HARS1, HARS2, HAS3, HASPIN,
HAT1, HAUS1, HAUS2, HAUS3, HAUS4, HAUS5, HAUS6, HAUS7, HAUS8, HAVCR2, HAX1, HBEGF, HBM, HBP1, HBQ1, HBS1L, HCAR3, HCCS, HCFC1, HCFC1R1, HCFC2, HCK, HCLS1, HCN1, HCN2,
HCN3, HCRTR1, HCST, HDAC1, HDAC10, HDAC11, HDAC2, HDAC3, HDAC4, HDAC5, HDAC6, HDAC7, HDAC8, HDAC9, HDDC2, HDDC3, HDGF, HDGFL2, HDGFL3, HDHD2, HDHD3, HDHD5, HDIP1, HDLBP, HDX,
HEATR1, HEATR3, HEATR4, HEATR5A, HEATR5B, HEATR6, HEBP1, HEBP2, HECA, HECTD1, HECTD2, HECTD3, HECTD4, HECW1, HECW2, HEG1, HELB, HELLS, HELQ, HELZ, HELZ2, HEMGN, HEMK1, HEMK2, HENMT1,
HERC1, HERC3, HERC4, HERC5, HERC6, HERPUD1, HERPUD2, HES1, HES2, HES4, HES6, HES7, HESX1, HEXA, HEXB, HEXD, HEXIM1, HEXIM2, HEY1, HEY2, HEYL, HFM1, HGD, HGF, HGFAC,
HGH1, HGS, HGSNAT, HHAT, HHATL, HHEX, HHIP, HIBADH, HIBCH, HIC1, HID1, HIF1A, HIF1AN, HIGD1A, HIGD2A, HIGD2B, HIKESHI, HILPDA, HINFP, HINT1, HINT2, HINT3, HIP1, HIP1R, HIPK1,
HIPK2, HIPK3, HIRA, HIRIP3, HIVEP1, HIVEP2, HIVEP3, HJURP, HJV, HK1, HK2, HK3, HKDC1, HLA-A, HLA-B, HLA-C, HLA-DMA, HLA-DMB, HLA-DPA1, HLA-F, HLCS, HLF, HLTF, HLX, HM13,
HMBOX1, HMBS, HMCES, HMCN1, HMG20A, HMG20B, HMGA1, HMGA2, HMGB1, HMGB2, HMGB3, HMGCL, HMGCR, HMGCS1, HMGN1, HMGN2, HMGN3, HMGN4, HMGN5, HMGXB3, HMGXB4, HMMR, HMOX1, HMOX2, HMX1,
HMX2, HMX3, HNF4G, HNMT, HNRNPA0, HNRNPA1, HNRNPA2B1, HNRNPA3, HNRNPAB, HNRNPC, HNRNPD, HNRNPDL, HNRNPF, HNRNPH1, HNRNPH2, HNRNPH3, HNRNPK, HNRNPL, HNRNPLL, HNRNPM, HNRNPR, HNRNPU, HNRNPUL1, HNRNPUL2, HNRNPUL2-BSCL2,
HOMER1, HOMER2, HOMER3, HOMEZ, HOOK2, HOOK3, HOXA1, HOXA10, HOXA11, HOXA13, HOXA2, HOXA3, HOXA4, HOXA5, HOXA6, HOXA7, HOXA9, HOXB2, HOXB3, HOXB4, HOXB5, HOXB6, HOXB7, HOXB8, HOXB9,
HOXC10, HOXC11, HOXC12, HOXC13, HOXC4, HOXC5, HOXC6, HOXC8, HOXC9, HOXD1, HOXD10, HOXD11, HOXD12, HOXD13, HOXD3, HOXD8, HOXD9, HP1BP3, HPCA, HPCAL1, HPCAL4, HPF1, HPGDS, HPRT1, HPS1,
HPS3, HPS4, HPS5, HPS6, HPSE, HPX, HR, HRAS, HRC, HRCT1, HRH1, HRH2, HRH3, HRK, HROB, HS1BP3, HS2ST1, HS3ST2, HS3ST3A1, HS3ST3B1, HS3ST4, HS3ST5, HS6ST1, HS6ST3, HSBP1,
HSBP1L1, HSCB, HSD11B1, HSD11B1L, HSD11B2, HSD17B1, HSD17B11, HSD17B12, HSD17B14, HSD17B4, HSD17B6, HSD17B7, HSD17B8, HSD3B7, HSDL1, HSDL2, HSF1, HSF2, HSF2BP, HSH2D, HSP90AA1, HSP90AB1, HSP90B1, HSPA12A, HSPA13,
HSPA14, HSPA1A, HSPA1B, HSPA1L, HSPA2, HSPA4, HSPA4L, HSPA5, HSPA6, HSPA8, HSPA9, HSPB1, HSPB2, HSPB2-C11orf52, HSPB6, HSPB7, HSPB8, HSPB9, HSPBAP1, HSPBP1, HSPD1, HSPE1, HSPE1-MOB4, HSPG2, HSPH1,
HTATSF1, HTD2, HTR1A, HTR1E, HTR2B, HTR5A, HTR6, HTR7, HTRA1, HTRA2, HTRA3, HTT, HUNK, HUS1, HUWE1, HVCN1, HYAL1, HYAL2, HYAL3, HYCC1, HYCC2, HYDIN, HYI, HYKK, HYLS1,
HYOU1, HYPK, IAH1, IARS1, IARS2, IBA57, IBTK, ICA1, ICA1L, ICAM1, ICAM2, ICAM3, ICAM4, ICAM5, ICE1, ICE2, ICMT, ID1, ID2, ID3, ID4, IDE, IDH1, IDH2, IDH3A,
IDH3B, IDH3G, IDI1, IDNK, IDS, IDUA, IER2, IER3, IER3IP1, IER5, IER5L, IFFO1, IFFO2, IFI16, IFI27L1, IFI30, IFI35, IFI44L, IFI6, IFIH1, IFIT1, IFIT2, IFIT3, IFITM1, IFITM10,
IFITM2, IFITM3, IFNAR1, IFNAR2, IFNGR1, IFNGR2, IFNLR1, IFRD1, IFRD2, IFT122, IFT140, IFT172, IFT20, IFT22, IFT25, IFT27, IFT38, IFT43, IFT46, IFT52, IFT54, IFT56, IFT57, IFT70A, IFT70B,
IFT74, IFT80, IFT81, IFT88, IFTAP, IGBP1, IGDCC4, IGF1, IGF1R, IGF2, IGF2BP1, IGF2BP2, IGF2BP3, IGF2R, IGFBP2, IGFBP3, IGFBP4, IGFBP5, IGFBP6, IGFBP7, IGFBPL1, IGFL4, IGFLR1, IGHMBP2, IGHV1-3,
IGHV1OR21-1, IGKC, IGKV6D-41, IGLV1-36, IGLV1-40, IGLV1-47, IGLV1-51, IGLV11-55, IGLV2-33, IGLV3-19, IGLV3-21, IGLV3-32, IGLV3-9, IGLV4-69, IGLV6-57, IGLV7-43, IGSF11, IGSF3, IGSF8, IGSF9, IGSF9B, IHH, IK, IKBIP, IKBKB,
IKBKE, IKBKG, IKZF1, IKZF2, IKZF3, IKZF4, IKZF5, IL10, IL10RA, IL10RB, IL11, IL12A, IL12B, IL12RB1, IL13RA1, IL15, IL15RA, IL16, IL17B, IL17C, IL17D, IL17RA, IL17RB, IL17RC, IL17RD,
IL17RE, IL18R1, IL18RAP, IL19, IL1R1, IL1R2, IL1RAP, IL1RN, IL20, IL21R, IL23A, IL27RA, IL2RB, IL2RG, IL31RA, IL34, IL40, IL4I1, IL4R, IL5, IL5RA, IL6, IL6R, IL6ST, IL7,
IL7R, ILDR2, ILF2, ILF3, ILK, ILKAP, ILRUN, IMMP1L, IMMP2L, IMMT, IMP3, IMP4, IMPA1, IMPA2, IMPACT, IMPDH1, IMPDH2, IMPG1, IMPG2, INAFM1, INAFM2, INAVA, INCA1, INF2, ING1,
ING2, ING3, ING4, ING5, INHA, INHBA, INHBB, INHBE, INIP, INKA1, INKA2, INO80, INO80B, INO80B-WBP1, INO80C, INO80D, INO80E, INPP1, INPP4A, INPP4B, INPP5A, INPP5B, INPP5D, INPP5E, INPP5F,
INPP5K, INPPL1, INSIG1, INSIG2, INSL6, INSM1, INSM2, INSR, INSRR, INSYN1, INSYN2A, INSYN2B, INTS1, INTS10, INTS11, INTS12, INTS13, INTS14, INTS15, INTS2, INTS3, INTS4, INTS5, INTS6, INTS6L,
INTS7, INTS8, INTS9, INTU, INVS, IP6K1, IP6K2, IP6K3, IPCEF1, IPMK, IPO11, IPO13, IPO4, IPO5, IPO7, IPO8, IPO9, IPPK, IQANK1, IQCB1, IQCC, IQCE, IQCH, IQCK, IQCM,
IQCN, IQGAP1, IQGAP2, IQGAP3, IQSEC1, IQSEC2, IQSEC3, IQUB, IRAG2, IRAK1, IRAK1BP1, IRAK2, IRAK3, IRAK4, IREB2, IRF1, IRF2, IRF2BP1, IRF2BP2, IRF2BPL, IRF3, IRF4, IRF5, IRF6, IRF7,
IRF8, IRF9, IRGM, IRGQ, IRS1, IRS2, IRS4, IRX2, IRX2-DT, IRX3, IRX4, IRX5, IRX6, ISCA1, ISCA2, ISCU, ISG15, ISG20, ISG20L2, ISL2, ISLR2, ISM1, ISM2, ISOC1, ISOC2,
IST1, ISY1, ISYNA1, ITCH, ITFG1, ITFG2, ITGA1, ITGA10, ITGA11, ITGA2, ITGA2B, ITGA3, ITGA4, ITGA5, ITGA6, ITGA7, ITGA8, ITGA9, ITGAE, ITGAL, ITGAM, ITGAV, ITGAX, ITGB1, ITGB1BP1,
ITGB2, ITGB3, ITGB3BP, ITGB4, ITGB5, ITGB6, ITGB7, ITGB8, ITIH1, ITIH4, ITIH5, ITK, ITLN2, ITM2B, ITM2C, ITPA, ITPK1, ITPKA, ITPKB, ITPKC, ITPR1, ITPR2, ITPRID2, ITPRIP, ITPRIPL1,
ITPRIPL2, ITSN1, ITSN2, IVD, IVNS1ABP, IWS1, IZUMO4, JADE1, JADE2, JADE3, JAG1, JAG2, JAGN1, JAK1, JAK2, JAK3, JAKMIP1, JAKMIP3, JAM3, JAML, JARID2, JAZF1, JCAD, JDP2, JKAMP,
JMJD1C, JMJD4, JMJD6, JMJD7, JMJD8, JMY, JOSD1, JOSD2, JPH1, JPH3, JPT1, JPT2, JRK, JRKL, JSRP1, JTB, JUN, JUNB, JUND, JUP, KALRN, KANK1, KANK2, KANK3, KANSL1,
KANSL1L, KANSL2, KANSL3, KANTR, KARS1, KASH5, KAT14, KAT2A, KAT2B, KAT5, KAT6A, KAT6B, KAT7, KAT8, KATNA1, KATNAL1, KATNAL2, KATNB1, KATNBL1, KATNIP, KAZALD1, KAZN, KBTBD11, KBTBD2, KBTBD3,
KBTBD4, KBTBD6, KBTBD7, KBTBD8, KCMF1, KCNA2, KCNA7, KCNAB2, KCNB1, KCNB2, KCNC1, KCNC2, KCNC3, KCNC4, KCND1, KCND2, KCND3, KCNE1, KCNF1, KCNG1, KCNG3, KCNG4, KCNH1, KCNH2, KCNH3,
KCNH4, KCNH6, KCNH7, KCNIP1, KCNIP2, KCNIP3, KCNJ11, KCNJ2, KCNJ4, KCNJ5, KCNJ5-AS1, KCNJ6, KCNK1, KCNK10, KCNK12, KCNK15, KCNK17, KCNK2, KCNK3, KCNK4, KCNK5, KCNK6, KCNK7, KCNK9, KCNMA1,
KCNMB4, KCNN1, KCNN2, KCNN3, KCNN4, KCNQ1, KCNQ2, KCNQ3, KCNQ4, KCNQ5, KCNS1, KCNS2, KCNT1, KCNT2, KCP, KCTD1, KCTD10, KCTD11, KCTD12, KCTD13, KCTD14, KCTD15, KCTD16, KCTD17, KCTD18,
KCTD19, KCTD2, KCTD20, KCTD21, KCTD3, KCTD5, KCTD6, KCTD7, KCTD8, KCTD9, KDELR1, KDELR2, KDELR3, KDM1A, KDM1B, KDM2A, KDM2B, KDM3A, KDM3B, KDM4A, KDM4B, KDM4C, KDM4D, KDM5A, KDM5B,
KDM5C, KDM5D, KDM6A, KDM6B, KDM7A, KDM8, KDSR, KEAP1, KGD4, KHDC1, KHDC4, KHDRBS1, KHDRBS2, KHK, KHNYN, KHSRP, KIAA0040, KIAA0232, KIAA0319, KIAA0319L, KIAA0513, KIAA0586, KIAA0753, KIAA0825, KIAA0930,
KIAA1143, KIAA1191, KIAA1328, KIAA1549, KIAA1586, KIAA1614, KIAA1671, KIAA1958, KIAA2013, KICS2, KIDINS220, KIF11, KIF13A, KIF13B, KIF15, KIF16B, KIF18A, KIF18B, KIF1A, KIF1B, KIF1C, KIF20A, KIF20B, KIF21A, KIF21B,
KIF22, KIF23, KIF26A, KIF26B, KIF27, KIF2A, KIF2C, KIF3A, KIF3B, KIF3C, KIF4A, KIF5A, KIF5B, KIF5C, KIF6, KIF7, KIF9, KIFAP3, KIFBP, KIFC1, KIFC2, KIFC3, KIN, KIR3DX1, KIRREL1,
KIRREL2, KIRREL3, KISS1R, KIT, KITLG, KIZ, KLC1, KLC2, KLC4, KLF10, KLF11, KLF13, KLF14, KLF15, KLF16, KLF2, KLF3, KLF4, KLF5, KLF6, KLF7, KLF8, KLHDC1, KLHDC10, KLHDC2,
KLHDC3, KLHDC4, KLHDC8A, KLHDC8B, KLHDC9, KLHL11, KLHL12, KLHL13, KLHL17, KLHL18, KLHL2, KLHL20, KLHL21, KLHL22, KLHL23, KLHL24, KLHL25, KLHL26, KLHL27, KLHL28, KLHL29, KLHL32, KLHL35, KLHL36, KLHL4,
KLHL41, KLHL42, KLHL5, KLHL6, KLHL7, KLHL8, KLHL9, KLK10, KLLN, KLRC2, KLRC4-KLRK1, KLRD1, KLRG1, KLRG2, KLRK1, KMO, KMT2A, KMT2B, KMT2C, KMT2D, KMT2E, KMT5A, KMT5B, KMT5C, KNDC1,
KNL1, KNOP1, KNSTRN, KNTC1, KPNA1, KPNA2, KPNA3, KPNA4, KPNA5, KPNA6, KPNA7, KPNB1, KPTN, KRABD2, KRABD3, KRABD4, KRABD5, KRAS, KRCC1, KREMEN1, KREMEN2, KRI1, KRIT1, KRR1, KRT10,
KRT10-AS1, KRT15, KRT18, KRT20, KRT23, KRT27, KRT7, KRT8, KRT80, KRTAP10-5, KRTAP2-3, KRTAP2-4, KRTAP29-1, KRTAP3-3, KRTAP4-1, KRTAP4-11, KRTAP4-12, KRTAP4-2, KRTAP4-5, KRTAP4-6, KRTAP4-9, KRTAP5-5, KRTAP9-2, KRTCAP2, KRTDAP,
KSR1, KSR2, KTI12, KTN1, KXD1, KYAT1, KYAT3, KYNU, L1CAM, L2HGDH, L3HYPDH, L3MBTL1, L3MBTL2, L3MBTL3, L3MBTL4, LACC1, LACTB, LACTB2, LAD1, LAIR1, LAMA2, LAMA3, LAMA4, LAMA5, LAMB1,
LAMB2, LAMB3, LAMC1, LAMC3, LAMP1, LAMP2, LAMP3, LAMTOR1, LAMTOR2, LAMTOR3, LAMTOR4, LAMTOR5, LANCL1, LANCL2, LAP3, LAPTM4A, LAPTM4B, LAPTM5, LARGE1, LARGE2, LARP1, LARP1B, LARP4, LARP4B, LARP6,
LARP7, LARS1, LARS2, LAS1L, LASP1, LAT, LAT2, LATS1, LATS2, LAX1, LBH, LBHD1, LBR, LBX2, LCA5, LCA5L, LCAT, LCE3A, LCK, LCLAT1, LCN12, LCN2, LCN8, LCNL1, LCOR,
LCORL, LCP1, LCP2, LDAF1, LDAH, LDB1, LDHA, LDHB, LDHD, LDLR, LDLRAD3, LDLRAD4, LDLRAP1, LDOC1, LEF1, LEFTY1, LEKR1, LEMD1, LEMD2, LEMD3, LENG1, LENG8, LEO1, LEPR, LEPROT,
LEPROTL1, LETM1, LETM2, LETMD1, LFNG, LGALS1, LGALS12, LGALS2, LGALS3, LGALS3BP, LGALS8, LGALS9, LGALS9C, LGALSL, LGI2, LGI3, LGI4, LGMN, LGR4, LGR5, LGR6, LHB, LHFPL2, LHFPL4, LHFPL5,
LHFPL6, LHPP, LHX1, LHX2, LHX3, LHX4, LHX6, LIAS, LIAT1, LIF, LIFR, LIG1, LIG3, LIG4, LILRA1, LILRA2, LILRA4, LILRA5, LILRB1, LILRB2, LILRB3, LILRB4, LIMA1, LIMCH1, LIMD1,
LIMD2, LIME1, LIMK1, LIMK2, LIMS1, LIMS2, LIN37, LIN52, LIN54, LIN7B, LIN7C, LIN9, LINC02693, LINC02694, LINC02898, LINC03040, LINGO1, LINS1, LIPA, LIPG, LIPT1, LIPT2, LITAF, LIX1, LIX1L,
LLGL1, LLGL2, LLPH, LMAN1, LMAN1L, LMAN2, LMAN2L, LMBR1, LMBR1L, LMBRD1, LMBRD2, LMCD1, LMF1, LMF2, LMLN, LMNA, LMNB1, LMNB2, LMNTD2, LMO1, LMO2, LMO4, LMO7, LMO7DN, LMTK1,
LMTK2, LMX1A, LMX1B, LNP1, LNPEP, LNPK, LNX1, LNX2, LOC100505841, LOC102723971, LOC102724594, LOC441493, LOC645967, LOC730098, LONP1, LONP2, LONRF1, LONRF3, LOX, LOXL1, LOXL2, LOXL3, LPAR1, LPAR2, LPAR3,
LPAR5, LPCAT1, LPCAT2, LPCAT3, LPCAT4, LPGAT1, LPIN1, LPIN2, LPIN3, LPP, LPXN, LRATD1, LRATD2, LRBA, LRCH1, LRCH3, LRCH4, LRCOL1, LRFN2, LRFN3, LRFN4, LRFN5, LRG1, LRGUK, LRIF1,
LRIG1, LRIG2, LRIG3, LRMDA, LRP1, LRP10, LRP11, LRP12, LRP1B, LRP2, LRP2BP, LRP3, LRP4, LRP5, LRP5L, LRP6, LRP8, LRPAP1, LRPPRC, LRR1, LRRC1, LRRC14, LRRC15, LRRC2, LRRC20,
LRRC23, LRRC24, LRRC25, LRRC26, LRRC27, LRRC28, LRRC3, LRRC32, LRRC34, LRRC36, LRRC37A3, LRRC37B, LRRC38, LRRC4, LRRC40, LRRC41, LRRC42, LRRC45, LRRC46, LRRC47, LRRC49, LRRC4C, LRRC52, LRRC53, LRRC56,
LRRC57, LRRC58, LRRC59, LRRC61, LRRC63, LRRC70, LRRC71, LRRC74B, LRRC75A, LRRC75B, LRRC8A, LRRC8B, LRRC8C, LRRC8D, LRRCC1, LRRD1, LRRFIP1, LRRFIP2, LRRIQ3, LRRK1, LRRK2, LRRN1, LRRN3, LRRTM3, LRSAM1,
LRTM1, LRTOMT, LRWD1, LSAMP, LSG1, LSM1, LSM10, LSM11, LSM12, LSM14A, LSM14B, LSM2, LSM3, LSM4, LSM5, LSM6, LSM7, LSM8, LSMEM1, LSP1, LSR, LSS, LST1, LTA4H, LTAP1,
LTB4R, LTB4R2, LTBP1, LTBP2, LTBP3, LTBP4, LTBR, LTC4S, LTN1, LTO1, LTV1, LUC7L, LUC7L2, LUC7L3, LUM, LURAP1, LURAP1L, LUZP1, LUZP2, LXN, LY6E, LY6G5C, LY6K, LY86, LY9,
LY96, LYAR, LYL1, LYN, LYNX1, LYPD1, LYPD3, LYPD5, LYPD6, LYPD6B, LYPLA1, LYPLA2, LYPLAL1, LYRM1, LYRM2, LYRM4, LYRM7, LYRM9, LYSET, LYSMD1, LYSMD2, LYSMD3, LYSMD4, LYST, LYZ,
LZIC, LZTFL1, LZTR1, LZTS1, LZTS2, LZTS3, M1AP, M6PR, MACC1, MACF1, MACIR, MACO1, MACROD1, MACROH2A1, MACROH2A2, MAD1L1, MAD2L1, MAD2L1BP, MAD2L2, MADCAM1, MADD, MAEA, MAEL, MAF, MAF1,
MAFA, MAFB, MAFF, MAFG, MAFK, MAGED1, MAGED2, MAGEF1, MAGI1, MAGI3, MAGIX, MAGOH, MAGOHB, MAGT1, MAIP1, MAK, MAK16, MAL, MALL, MALSU1, MALT1, MAMDC4, MAML1, MAML2, MAML3,
MAMLD1, MAMSTR, MAN1A1, MAN1A2, MAN1B1, MAN1C1, MAN2A1, MAN2A2, MAN2B1, MAN2B2, MAN2C1, MANBA, MANBAL, MANEA, MANEAL, MANF, MANSC1, MANSC4, MAOA, MAP1A, MAP1B, MAP1LC3A, MAP1LC3B, MAP1LC3B2, MAP1S,
MAP2, MAP2K1, MAP2K2, MAP2K3, MAP2K4, MAP2K5, MAP2K6, MAP2K7, MAP3K1, MAP3K10, MAP3K11, MAP3K12, MAP3K13, MAP3K14, MAP3K15, MAP3K2, MAP3K20, MAP3K21, MAP3K3, MAP3K4, MAP3K5, MAP3K6, MAP3K7, MAP3K7CL, MAP3K8,
MAP3K9, MAP4, MAP4K1, MAP4K2, MAP4K3, MAP4K4, MAP4K5, MAP6D1, MAP7, MAP7D1, MAP9, MAPDA, MAPK1, MAPK10, MAPK11, MAPK12, MAPK13, MAPK14, MAPK1IP1L, MAPK3, MAPK6, MAPK7, MAPK8, MAPK8IP1, MAPK8IP2,
MAPK8IP3, MAPK9, MAPKAP1, MAPKAPK3, MAPKAPK5, MAPKBP1, MAPRE2, MAPRE3, MAPT, MARCHF1, MARCHF10, MARCHF2, MARCHF3, MARCHF4, MARCHF5, MARCHF6, MARCHF7, MARCHF8, MARCHF9, MARCKS, MARF1, MARK1, MARK2, MARK3, MARK4,
MARS1, MARS2, MARVELD1, MARVELD3, MASP2, MAST1, MAST2, MAST3, MAST4, MASTL, MAT2A, MAT2B, MATCAP1, MATCAP2, MATK, MATN1, MATN2, MATR3, MAU2, MAVS, MAX, MAZ, MB, MB21D2, MBD1,
MBD2, MBD3, MBD3L1, MBD4, MBD5, MBD6, MBIP, MBLAC1, MBLAC2, MBNL1, MBNL2, MBNL3, MBOAT1, MBOAT2, MBOAT7, MBP, MBTD1, MBTPS1, MBTPS2, MC1R, MC3R, MC5R, MCAM, MCAT, MCC,
MCCC1, MCCC2, MCEE, MCF2L, MCF2L2, MCFD2, MCIDAS, MCL1, MCM10, MCM2, MCM3, MCM3AP, MCM4, MCM5, MCM6, MCM7, MCM8, MCM9, MCMBP, MCOLN1, MCOLN2, MCOLN3, MCPH1, MCRIP1, MCRIP2,
MCRS1, MCTP1, MCTP2, MCTS1, MCU, MCUB, MCUR1, MDC1, MDFI, MDFIC, MDGA1, MDH1, MDH1B, MDH2, MDK, MDM2, MDM4, MDN1, MDP1, MDS2, ME2, ME3, MEA1, MEAF6, MEAK7,
MECOM, MECP2, MECR, MED1, MED10, MED11, MED12, MED12L, MED13, MED13L, MED14, MED15, MED16, MED17, MED18, MED19, MED20, MED21, MED22, MED23, MED24, MED25, MED26, MED27, MED28,
MED29, MED30, MED31, MED4, MED6, MED7, MED8, MED9, MEDAG, MEF2A, MEF2B, MEF2C, MEF2D, MEGF10, MEGF11, MEGF6, MEGF8, MEGF9, MEIG1, MEIOB, MEIOC, MEIS1, MEIS2, MEIS3, MELK,
MELTF, MEMO1, MEN1, MEOX1, MEOX2, MEPCE, MERTK, MESD, MESP1, MEST, MET, METAP1, METAP1D, METAP2, METRN, METRNL, METTL1, METTL13, METTL14, METTL15, METTL16, METTL17, METTL18, METTL21A, METTL22,
METTL23, METTL25, METTL25B, METTL26, METTL27, METTL2A, METTL2B, METTL3, METTL4, METTL5, METTL6, METTL8, METTL9, MEX3A, MEX3B, MEX3C, MEX3D, MFAP1, MFAP3, MFAP3L, MFAP4, MFAP5, MFF, MFGE8, MFHAS1,
MFN1, MFN2, MFNG, MFSD1, MFSD11, MFSD12, MFSD2A, MFSD6, MFSD8, MGA, MGAT1, MGAT2, MGAT3, MGAT4A, MGAT4B, MGAT4D, MGAT5, MGAT5B, MGLL, MGME1, MGMT, MGP, MGRN1, MGST2, MGST3,
MIA, MIA2, MIA3, MIB1, MIB2, MICAL1, MICAL2, MICAL3, MICALL1, MICALL2, MICB, MICOS10, MICOS10-NBL1, MICOS13, MICU1, MICU2, MICU3, MID1, MID1IP1, MID2, MIDEAS, MIDN, MIEF1, MIEF2, MIEN1,
MIER1, MIER2, MIER3, MIF, MIF4GD, MIGA1, MIGA2, MIIP, MILR1, MIMS1, MIMS2, MINAR1, MINDY1, MINDY2, MINDY3, MINDY4, MINK1, MINPP1, MIOS, MIPEP, MIPOL1, MIR1915HG, MIR9-1HG, MIS12, MIS18A,
MIS18BP1, MISFA, MISO1, MISP3, MITD1, MITF, MIX23, MKI67, MKKS, MKLN1, MKNK1, MKNK2, MKRN1, MKRN2, MKRN3, MKS1, MKX, MLC1, MLEC, MLF1, MLF2, MLH1, MLH3, MLLT1, MLLT10,
MLLT11, MLLT3, MLLT6, MLST8, MLX, MLXIP, MLXIPL, MLYCD, MMAA, MMAB, MMACHC, MMADHC, MMD, MMD2, MMEL1, MMP10, MMP11, MMP14, MMP17, MMP19, MMP2, MMP24OS, MMP25, MMP28, MMRN1,
MMS19, MMS22L, MMUT, MN1, MNAT1, MND1, MNDA, MNMIP1, MNS1, MNT, MNX1, MOAP1, MOB1A, MOB1B, MOB3A, MOB3B, MOB3C, MOB4, MOCOS, MOCS1, MOCS2, MOCS3, MOGS, MOK, MON1A,
MON1B, MON2, MORC2, MORC3, MORC4, MORF4L1, MORF4L2, MORN1, MORN2, MORN3, MORN4, MORN5, MOSMO, MOSPD1, MOSPD2, MOSPD3, MOV10, MOV10L1, MPC1, MPC2, MPDU1, MPDZ, MPEG1, MPG, MPHOSPH10,
MPHOSPH6, MPHOSPH8, MPHOSPH9, MPI, MPLKIP, MPND, MPO, MPP1, MPP2, MPP3, MPP7, MPPE1, MPPED2, MPRIP, MPST, MPV17, MPV17L, MPV17L2, MPZ, MPZL1, MPZL3, MR1, MRAP2, MRAS, MRC2,
MRE11, MREG, MRFAP1, MRFAP1L1, MRGBP, MRGPRF, MRGPRX1, MRI1, MRM1, MRM2, MRM3, MRNIP, MRO, MROH1, MROH2A, MROH5, MROH6, MROH8, MROH9, MRPL1, MRPL10, MRPL11, MRPL12, MRPL13, MRPL14,
MRPL15, MRPL16, MRPL17, MRPL18, MRPL19, MRPL2, MRPL20, MRPL21, MRPL22, MRPL24, MRPL27, MRPL28, MRPL3, MRPL30, MRPL32, MRPL33, MRPL34, MRPL35, MRPL36, MRPL37, MRPL38, MRPL39, MRPL4, MRPL40, MRPL41,
MRPL42, MRPL43, MRPL44, MRPL45, MRPL46, MRPL47, MRPL48, MRPL49, MRPL50, MRPL51, MRPL52, MRPL53, MRPL54, MRPL55, MRPL57, MRPL58, MRPL9, MRPS10, MRPS11, MRPS12, MRPS14, MRPS15, MRPS16, MRPS17, MRPS18A,
MRPS18B, MRPS18C, MRPS2, MRPS21, MRPS22, MRPS23, MRPS24, MRPS25, MRPS26, MRPS27, MRPS28, MRPS30, MRPS31, MRPS33, MRPS34, MRPS35, MRPS5, MRPS6, MRPS7, MRPS9, MRRF, MRS2, MRTFA, MRTFB, MRTO4
